Organism: Drosophila melanogaster
Source: Gene Ontology annotations
Aspect: biological process
Evidence codes: IBA biological aspect of ancestor; NAS non-traceable author statement

Genes annotated directly (12):
- Polr1A (RNA polymerase I subunit A): involved in, NAS PMID:33274328
- Polr2E (RNA polymerase II, I and III subunit E): involved in, NAS PMID:33274328; IBA
- Polr1E (RNA polymerase I subunit E): involved in, NAS PMID:33274328; IBA
- Polr1D (RNA polymerase I and III subunit D): involved in, NAS PMID:33274328; IBA
- Polr2L (RNA polymerase II, I and III subunit L): involved in, NAS PMID:33274328
- Polr2K (RNA polymerase II, I and III subunit K): involved in, NAS PMID:33274328
- Polr1C (RNA polymerase I and III subunit C): involved in, NAS PMID:33274328
- Polr1B (RNA polymerase I subunit B): involved in, NAS PMID:33274328; IBA
- Polr2H (RNA polymerase II, I and III subunit H): involved in, NAS PMID:33274328
- Polr2F (RNA polymerase II, I and III subunit F): involved in, NAS PMID:33274328
- Polr1H (RNA polymerase I subunit H): involved in, NAS PMID:33274328
- Polr1F (RNA polymerase I subunit F): involved in, NAS PMID:33274328; IBA

Complexes and other annotated entities (1):
- DNA-directed RNA polymerase I complex: involved in, NAS PMID:33274328

GO term: transcription elongation by RNA polymerase I
The extension of an RNA molecule after transcription initiation and promoter clearance at an RNA polymerase I specific promoter by the addition of ribonucleotides catalyzed by RNA polymerase I.
Identifier: GO:0006362
Synonyms: RNA elongation from Pol I promoter; transcription elongation from RNA polymerase I promoter
Parent terms: is a DNA-templated transcription elongation; part of transcription by RNA polymerase I
